Organism: Homo sapiens
Source: DoRothEA, low-confidence levels D and E
Confidence scale: A (highest, curated) to E (lowest, predicted from motifs or co-expression)

Confidence E, positive mode of regulation (1225):
PSMG3, RPUSD3, NOMO1, COQ2, PSMG1, TBCB, MTFR1, EXOSC1, SMDT1, BCL7B, NDUFAF2, RPS7, ATP5MJ, BOLA3, ARPC5L, VDAC1, NUDT15, RPS24, ACO1, ISOC2, RPL8, NDUFA8, RBIS, BEAN1, IMPDH1,
SLC9B2, THOC3, NDUFA2, SS18L2, TMED9, SPCS3, RPL19, GTF3C6, IMP3, TRAM1, SSU72, SMIM19, PFN1, SRM, TIMM10, RPS5, RABIF, POP5, ANKRD13D, BAG1, ATAD3A, BIN1, PUS7, ZDHHC16, LAMTOR2,
COX5A, PSMD13, NRDC, RPL26, GEMIN7, RPF1, HARS1, COX14, MRPL19, FLOT1, PSMB1, MSRA, CALCOCO1, SLC25A26, AKTIP, DCTN3, NUP188, RPL14, COMMD1, FAM120A, RPS6KA4, JPT1, ADCK1, KCMF1, RPL35A,
STOML2, ANAPC15, TNIP2, MRPL16, EIF2S2, PTP4A2, PSMB6, MRPL51, SRP14, EEF1D, PINX1, MDH2, MRPS11, CMC2, GTF2A2, DNAJB11, HAUS6, RCC1L, PTPMT1, SNRPC, UQCRB, CINP, POLR2L, SNX3, RAD23A,
SET, UTP11, BRIX1, SFXN4, MRPL9, BZW2, PITHD1, ERH, CHD6, INTS10, PAK1IP1, FAF1, MAP2K2, PIN4, EMC4, LINC02693, SSR2, THSD4, MFF, SF3B6, MALSU1, FKBP2, B3GALT6, UBE2Q1, COPS5,
TMEM70, CDC26, TSPAN17, RFK, RPS27A, PFDN6, TTC39C, TXNL4A, CCT2, R3HDM1, PRKDC, RALA, PSMB5, KARS1, NOP16, UBL7, NDUFA9, YPEL1, RIOK1, SELENOS, DNAJC7, APRT, RPL27A, SPG21, LYRM2,
NDUFS4, METTL9, ENTR1, NDUFS3, RPS18, FKBP1A, SIGMAR1, CDC123, SETD3, ACOT11, NUP88, SAR1A, EIF1AX, SENP3, ZPR1, OSTM1, TNIP1, CRELD2, TMED10, RPL34, PRKRA, ATP5ME, RNF130, RPL15, COMMD6,
ATP23, RPL26L1, RPS15A, GPN1, PSMC5, ANAPC11, RPL13A, LYAR, MRPL45, MRPL30, ENY2, NANS, SLC25A19, RWDD4, MRPS10, SNRPB2, EMC3, SURF2, EIF4E, FXN, MRPL21, PFDN2, SDHD, TIMM8B, POLE4,
ACOT13, TIMELESS, B4GALT2, MDFIC, RPL7A, UGP2, MTRF1L, GPATCH4, C11orf24, GPX1, SUB1, BAG3, COL7A1, PPP1R7, RPL9, RPA3, HSDL2, YKT6, NUDCD2, NDUFAB1, DRG1, C19orf12, TIMM17B, TIMM50, SDHAF3,
COA6, SCFD2, TMEM258, MRPL24, PET100, KPNA3, STUB1, TSR3, SDF2L1, PPP1R14B, CCPG1, ADM, PSME1, SMYD2, BTF3, BYSL, C9orf40, LMO7, RPS29, SLBP, METTL23, TPI1, TMEM214, TBCA, NT5C3B,
ATG4A, PSMD14, CCT7, SUMO2, LACTB2, NHP2, PSMB7, RPIA, DNAJA3, RBM18, NUTF2, SLC5A6, ST6GALNAC6, DYNLRB1, S100A11, YBEY, DCUN1D5, PPP2R3C, MBD3, ATIC, SMIM10L1, CTU2, SNAPIN, C1orf122, ARL1,
TPD52L2, POLR2I, DPH2, CHCHD3, UBE3D, PHF5A, MRPS21, PPIL1, MRPS33, WDR77, PREB, GRB2, CCDC86, MICOS10, INTS13, MED8, TOMM5, UQCC2, POLD2, DBI, UBE2E3, TSFM, HSPA9, SIRAL1, NOP2,
PSMC3, SLC25A39, RPS6, RSL24D1, POP7, EXOSC5, PGAM5, DENR, BTBD6, POLR3K, SHISA5, PRXL2C, AIMP2, EIF4E2, C14orf119, ENO1, BRK1, PA2G4, POLR2J, DTNBP1, PSMB2, NUBP1, DTD2, TRMT112, MRPL3,
TMEM126B, RPL30, TIPRL, RPL32, RAB4A, MTRES1, FLAD1, BMS1, SLC35F2, RFC4, NME1, POLR2K, ACP1, GADD45GIP1, TMEM230, FAHD1, SEC11C, SNF8, PEA15, CHCHD2, MRPL57, THAP4, MRPL37, EIF4EBP1, UROS,
MANF, EEF1E1, ERGIC3, CYRIB, AIDA, PSMA3, CCT8, KNSTRN, MORN2, HEBP2, ZSWIM7, MICOS13, FH, RPS10, THYN1, SRPRB, TRAF3, RPE, ADO, APEX1, NDUFB6, TTL, ANAPC7, CTDNEP1, CREB3,
MCTS1, NRBP2, SLC39A3, STX8, HAGH, NTMT1, NDUFS5, POLR2G, NLE1, YARS2, COPS9, MRPS28, PSMA4, YIF1A, GOSR2, KPNA2, NMT1, EIF2S1, PSMD1, NME2, FBXO5, MAGEF1, DPAGT1, PARL, GNL3,
AP2M1, PPCS, CLPP, MRPL27, CBX3, KDELR2, MRPS16, BOP1, GNG5, MRPL4, UCHL5, NXPE3, POLE3, MRPL52, MRPS34, COX7A1, HSBP1, SLC16A1, GTF2F2, COMMD7, MRPL35, YBX1, GLRX2, SEC63, HM13,
TXNDC17, TIMM22, PPIB, MPDU1, RBX1, PRDX4, ATP5PF, ST6GALNAC4, TAF13, TBPL1, NDUFA6, PSMA1, NTAQ1, SSR1, CFL1, SERGEF, MECR, RPS3A, PSMC4, ATP5PO, GHITM, SPAG7, C19orf53, GTF2E2, MIEN1,
BID, MRPS18B, SH3BGRL3, PSMD2, CLPTM1L, COPS4, SRP19, MTCH2, LSM5, COX7A2, WSB2, UQCR10, EIF3K, CLPB, COXFA4, GDI2, DCTPP1, SLC35B1, TMEM126A, PRAF2, RPS20, HINT1, UBE2J1, UBE2M, SKIC8,
PSMD4, RPLP1, NOL7, TMA16, RABL3, CALU, CCT3, OAZ1, CCM2, GPI, LLPH, NDUFA1, MPC2, CCDC167, MOCS2, NUS1, GET3, RRP15, MRPS30, PSME2, PRKAG1, CCT6A, COX7A2L, LARS1, HSPD1,
UBE2D2, PFDN5, SERPINH1, EMG1, ST20, MRPS35, FAM216A, RAD51B, RAN, RPL4, PDCD5, PCMT1, FITM2, RPS15, PRELID1, LYSMD2, RANBP1, MIMS1, MRPL17, SCNM1, BABAM1, DLAT, VARS1, WDR12, MYCBP,
GAR1, LPCAT1, NDUFB1, PUM3, AURKAIP1, STAT1, RABEPK, EIF3H, DIMT1, HPF1, REXO2, SKP1, PFDN4, RPS19BP1, PDCD2, GLRX3, RSAD1, LTAP1, TBC1D7, TXN2, UBE2G2, ATP5MC3, FTSJ1, MRPL12, ELOC,
DPH5, NSA2, NF2, PRADC1, NIFK, NDUFB3, DPH3, EARS2, ITGAE, MKKS, UBE2K, SMYD5, RP9, ZNF22, WARS1, MPV17L2, NAXE, RWDD1, SEC13, RPL39, MRPL47, COA4, TIMM21, THOC7, OXNAD1,
MPG, SNU13, TSLIG3A, PAIP1, NTAN1, CACYBP, AMZ2, IMPDH2, RRS1, ATP6V1E1, FIBP, PAICS, TRNT1, RPLP0, E2F4, EIF3M, MNAT1, PPP1CC, GDE1, NABP2, PRDX3, EIPR1, TMEM167A, VMA21, SRP68,
RPN2, TARS1, DCTD, MLX, TMEM183A, LSM3, IARS1, LSM10, IAH1, CCT4, SDHB, RTRAF, ATP5PB, KDELR3, IMP4, NUDT1, MRPL33, RACK1, ANXA5, DPM2, RPS25, DAP3, YARS1, EBAG9, AP3S1,
COX6C, SEC61A1, PTMA, RAB29, TESK1, TSEN15, ARPC2, STX2, MAPKAPK3, ECE2, RPL29, EEF2KMT, SNAPC5, VBP1, CDK8, RPL10, ZFP69B, PDIA4, MYG1, SMIM13, MAP2K1, HEATR3, ANAPC5, TMEM205, RPS8,
BLVRA, SLC25A11, GGCT, RPAP3, RPS2, EIF2B3, PDSS1, SLIRP, MRPL13, SNRNP27, CCT5, TRMT1, POLR2E, TIMM23, DESI1, MRPS23, RPL24, PACC1, CNIH1, RPL35, ACTR1A, TPMT, ABCB6, RPSA, MRPL11,
QRSL1, BHLHE40, GMFG, PWP1, HBS1L, TPT1, TCEAL8, PDIA6, CISD1, TUFM, TXN, PTRH2, PYCR1, BUD31, FAM220A, MLF2, EIF4G3, UQCC4, MAK16, LYRM4, RPN1, PTDSS1, HSP90AA1, PPP6C, PARK7,
CCNQ, MARS1, CHD1L, OLA1, TUBG1, MRPL15, DAD1, ATP5MK, PARVB, ZFAND6, SMIM20, UBE2D4, ATG5, NR2C2AP, MRPL34, CWC15, DDX49, AARS1, MTERF3, MDH1, MTFP1, PSMA7, LSM1, TIMMDC1, ACTL6A,
AK1, COX10, DGUOK, DNAJC25, RPL31, GYPC, TCOF1, GNL2, HSD17B10, HSPA8, EIF2A, FDX1, TMEM147, UBAC1, TPD52, FAM50A, HIGD2A, ELAVL1, ARMC6, ZNF32, MTHFD1L, DKC1, CHMP2A, GEMIN6, ZCRB1,
AHSA1, XPOT, LYSET, LDHB, PSMB3, COX4I1, METTL5, NCBP2, ATP5MC1, RPS27, ASNSD1, TIMM17A, RPL12, RBM19, RPS12, VPS29, HIKESHI, DPY30, BOD1, AK6, PPA1, YWHAE, HINT2, RAB13, SNN,
PIN1, WIZ, RAP1GDS1, TPCN1, NAA20, LMNB2, PRELID3B, ICMT, COPS3, SNRNP25, FUNDC2, SAE1, H2AZ2, CRLS1, NDUFAF4, AKR1C1, MRPS18C, DERL1, PRMT3, COMMD9, ACAT1, SNX10, NDUFC2, BNIP1, CMSS1,
HAX1, CYCS, GGPS1, NUMA1, UQCR11, RBFA, DTYMK, COX7C, APOO, HNRNPAB, MON1A, OGFOD1, CHCHD4, RSL1D1, TMEM11, IFRD2, YWHAB, ARPC3, PSMA5, RPL11, PTGES2, UQCRH, HSPH1, HSPA5, MLH1,
VOPP1, ATG3, TMEM14B, RUVBL1, CISD2, SETD9, MTIF3, HSCB, CDK2AP1, TYW3, POLR1H, RPL23, SSRP1, RPL38, ALG5, TYW2, EIF3J, SMIM26, PHB1, ALG3, COPRS, ARF4, C1GALT1C1, RPL5, PDAP1,
DNAJC8, PPIH, BANF1, ERAL1, UXT, VTI1B, UBL5, TSLIG1, TIMM13, GPATCH11, NDUFB4, HMBS, UBA3, GON7, SRP9, ECPAS, NDUFS6, HRAS, RIOX2, AIFM1, OSTC, SHMT2, ADSL, MRPS5, SNRPG,
ALG8, XPO5, ISCA1, SERBP1, XRCC6, MBD2, MIF, COQ3, NPM3, MSANTD3, ZNHIT1, VCP, MRPL50, RPL27, COPE, LCMT1, PNO1, NDUFB9, UQCRQ, PLGRKT, CIAO2A, H2AZ1, DNAJC19, ME2, RPS17,
TEX30, LRR1, CWC27, LSM4, NUDC, NIPA2, SSNA1, PRDX1, UTP18, MRPS15, SUMO1, BPGM, CISD3, EEF1B2, BZW1, TMA7, SNX17, COMMD10, UBE2B, UTP4, WDR4, RPL21, SEC11A, EIF3F, MRPL39,
EIF2B1, ITGB1BP1, TTC1, ZNRD2, HIGD1A, ABCE1, RPP38, TMED2, SUCLG1, LAP3, CDK4, GARS1, DLX5, ATOX1, SCOC, CACNA1D, SNRPD2, ERI1, METTL1, CIAPIN1, PITPNB, UBE2F, TRIAP1, LSM6, RXYLT1,
TIMM8A, NMI, UBXN8, UBE2D1, MRPS17, RPL17, PFDN1, HCCS, MCUR1, LAMTOR5, EI24, ATP5F1E, JTB, NDUFAF1, ALG2, LDHA, ZMPSTE24, POP4, VAC14, TMX2, ALKBH2, POLR2D, GLRX5, UCHL3, KGD4,
CKAP4, ARCN1, NPM1, EIF5B, PPP1CA, MRPL36, RPL3, MRPS22, RNF7, ATP5PD, DECR1, KIF1C, ELOB, MTLN, LYPLA1, RPP40, NEIL2, SLC25A5, CHCHD1, NOL10, C1QBP, SNRPE, NOP10, NAA38, SSR3,
PSMC2, ZCCHC17, MRPL18, TSSC4, ERGIC2, GCSH, PEMT, PKN1, RPUSD4, COPS6, RNASEH2B, HDDC2, PPIF, ZNF483, PSMA2, MAD2L2, UXS1, HAUS1, TIGAR, BCCIP, PUS1, CYB5B, AVEN, TMEM208, GNG10,
MRPL1, NACA, COMMD3, MRPL42, SLC25A51, RNF8, RPF2, PEF1, ALDH6A1, MYDGF, PTS, PPM1G, EIF5A, LSM12, CSE1L, GTPBP8, SLC2A6, GNPAT, NAT10, MOCOS, LTV1, TMEM250, ATF4, XTBD1, EBNA1BP2,
NDUFB2, NFU1, IPO5, SUV39H2, NSMAF, RPL37, TPRKB, TRMT10C, PIGX, DCTN6, ENOPH1, CDKN2D, RUVBL2, IER3IP1, NAP1L1, NEDD8, DUSP12, PDHA1, POMP, AIFM2, CIBAR1, GSTO1, MRPL28, UFC1, NLN,
COX17, SSB, NOP56, AK2, WDR46, ERCC1, SVBP, DYSF, PARP1, DEXI, RRP36, SPCS2, NELFE, ERI3, COX6B1, DPCD, MEMO1, SAMM50, TWF1, TUBB, POLR3G, CYC1, CAPNS1, ECHDC1, SSBP1,
NAA10, URI1, USP39, ROMO1, NDC1, ATP5MG, SEC61G, CHAC2, TIMM9, TRAPPC3, PRPS1, LAGE3, USB1, UBE2N, TMEM223, VDAC3, COX7B, SAP18, ATP5F1C, QTMAN, RNF181, EMC8, RPL6, NDUFA12, NOPCHAP1,
FICD, SNRPD3, RWDD2B, MRPS27, HSP90B1, DLEU1, FUS, NDUFS8, TOR1A, IKBIP, USE1, DNAJC15, ZNF354A, CDV3, SPATA24, ACYP2, TACO1, SOD1, MRPL22, PSENEN, SNRPD1, LSM2, MRPL48, PDHB, ANAPC13,
STIP1, PYURF, NUFIP1, PDZD11, MRPL58, UBE2T, SEC61B, FASTKD4, FKBP3, MAPKAP1, NDUFAF5, STRAP, RDH14, MAGOH, CMPK1, TXNDC9, SF3A3, PFAS, NIP7, COX5B, ATP5MF, MRPL40, POLDIP2, TOMM40L, COLGALT1,
IRAK1, DRAP1, SNRPF, COA8, MRPL20, LRRC59, MAP4, DDX10, STN1, MPC1, ATXN10, RPL36A, FARSB, SF3B5, CCDC124, RPL22L1, MRPS7, FAM174C, UBE2L3, COMMD8, PSMD9, RHOA, MRPS12, C1orf216, RANGRF,
NDUFAF8, RCC1, RPS13, HSPE1, TEKTIP1, DCAF13, ISY1, NDUFV2, TXNL1, COPZ1, UTP6, MRTO4, RAD23B, NUDCD1, TOMM22, PPIA, CTPS1, WDR5, EIF3I, MLEC, MRPL14, CFAP36, TRUB2, LSM7, ERP44

Transcription factor: GTF3A (general transcription factor IIIA)
